# plasma membrane (part 4 of 4)

Organism: Rattus norvegicus
Source: Gene Ontology annotations
Aspect: cellular component
Further genes annotated only to more specific terms: 640
Evidence codes: EXP inferred from experiment; IBA biological aspect of ancestor; IC inferred by curator; IDA direct assay; IEA electronic annotation; IGI genetic interaction; IMP mutant phenotype; ISO sequence orthology; ISS sequence or structural similarity; NAS non-traceable author statement; TAS traceable author statement

The membrane surrounding a cell that separates the cell from its external environment. It consists of a phospholipid bilayer and associated proteins.

Genes annotated directly: is active in, IBA | located in, ISS; IEA; ISO, continued:
Mpp3, Anxa1, Slc15a2, Slc39a4, Dpep3, Slc7a1, Mip, Npr2, Fshr, Rab5al1, Gpr176, Cldn7, Slc2a7, Pirb, Oprk1, Grm7, Mc4r, Pi4k2a, Rasgrp4, Lamp2, Cd81, Tmem88, Gpm6b, Pld2, Cldn11,
Gpbar1, Galr1, Slc7a8, Esam, Jam3, Ca2, Ambp, Lamp5, Plpp2, Slc7a6, Lrrc8a, Pla2r1, Slc10a4, Enpep, Mpig6b, Cdc42se2, Vamp8, Acp3, Slc38a4, Jph2, Gabra4, Slc29a3, Slc20a1, Trpm7, Gabrr1,
Nox3, Daglb, Alcam, Dsp, Cyth3, Dscam, Tgfbr1, Opn1sw, Gabra5, Sdcbp, Slc9a3, Slc22a7, Fndc5, Atp1a3, Clcn5, Panx3, Mme, Skap1, Hcar2, Rab8a, S1pr2, Enpp6, Kcnk18, Vezt, Tjp1,
Nox1, Folh1, Rap1b, Calhm2, Tlcd1, Notch3, Pals1, Itm2b, Adra1a, Ncstn, Calhm6, Tmem100, Sema6b, Veph1, Musk, Cldn19, Lamp1, Cmklr1, Gpr83, Slc26a3, Lhcgr, Sidt2, Adap2, Nox4, Htr3b,
Carmil3, Cd9, Slc22a6, Cmklr2, Adora3, Kcnj13, Slc9a9, Slc16a10, Cyth1, Itsn1, Tmem150c, Rnf34, Kcnj1, Tgfbr2, Ffar4, Msn, Gramd1a, Calcrl, Cd300a, Slc7a2, Slc24a1, Rffl, Cldn3, Tshr, C5ar2,
Unc5c, Ralb, Kcnh2, Trpc3, Tnk2, Agtr2, Gabrr2, App, Slc27a2, Cd82, Minar1, Epha8, Kremen1, Arhgef25, Fgfr4, Kiaa0319, Trpm1, Prokr2, Crhr1, Slc22a17, Ffar1, Slc30a8, Pip4p2, Kdr, Tspan12,
Cd5, Chrna2, Calcr, Bst1, Oxgr1, Slc9a5, Slc24a3, Grm6, Fcmr, Flt4, Mal, Cldn1, Vim, Arf5, Adra2b, Abcg5, Acap2, Bmpr1a, Marcksl1, Piezo1, Trpm8, Tmem170b, S1pr1, Slc39a11, Cd93,
Cd37, Grm5, Pigr, Efnb1, Kcnk10

Genes annotated directly: is active in, IBA (431):
2200002J24Rikl, A1bg, A1bgl1, AABR07008876.1, Abcg3l2, Abcg3l4, Abhd13, Abhd17c, Abl1, AC142181.1, Acap1, Acbd6, Ace3, Acsl3, Actn3, Actn4, Adam1a, Adam1b, Adam2, Adam21, Adam24, Adam25, Adam26a, Adam29, Adam30,
Adam32, Adam34, Adam34l, Adam5, Adgra3, Adgrf2, Adgrf4, Adgrg7, Adgrl2, Aldh3b2, Alox12e, Amot, Amotl1, Amotl2, Amph, Antxrl2, Antxrl3, Anxa10, Anxa11, Anxa6, Anxa9, Apba1, Apba2, Apba3, Aqp12a,
Arf1, Arf2, Arf3, Arhgap12, Arhgap27, Arhgap44, Arl11, Arl14, Arrdc5, Asap3, Atp10b, Atp2c1, Atp6v1b1, Atp7b, Atp8b3, Atp8b5, Atp9b, Axin2, Bche, Bin1, C3h15orf62, Ca14, Calhm4, Cblc, Ccdc141,
Cd46l1, Cdc42ep4, Cdhr18, Ceacam18, Ceacam20, Chad, Chrna6, Cklf, Clca1, Clca4l, Clcn4, Clcnka, Clcnkb, Cldnd2, Clec1a, Clec2m, Cmtm2b, Cmtm5, Cmtm7, Cmtm8, Cntnap1, Cntnap2, Cntnap3, Cntnap5a, Cntnap5b,
Cntnap5bl1, Cntnap5c, Coro2a, Coro2b, Coro6, Coro7, Cp, Cpne5, Cpne8, Cpne9, Cr1l, Csnk1g1, Csnk1g2, Csnk1g3, Cspg4b, Dgkg, Dgki, Diras3, Dmbt1l1, Dock2, Dock3, Doxl1, Doxl2, Dpep2, Dtnb,
Dynapl1, Dytn, Ecel1, Egflam, Ehbp1l1, Elfn1, Elfn2, ENSRNOG00000063623, ENSRNOG00000063691, ENSRNOG00000064192, ENSRNOG00000065908, ENSRNOG00000066330, ENSRNOG00000066432, ENSRNOG00000067708, ENSRNOG00000067769, ENSRNOG00000069261, ENSRNOG00000070606, Epn2, Epn3, Eps8, Eps8l1, Evl, F3, F5, Fam115e,
Fchsd1, Flt3, Fndc4, Folr2, Fpr2l1, Fpr2l3, Frk, Gas7, Gbp6, Gpr157, Gpr165, Gprin2, Grid1, Grtp1, Gsg1, Gsg1l2, Gucy2e, Heph, Hephl1, Hmcn1, Hmox1, Hspg2, Ifnlr1, Igf2r, Igsf1,
Il10rb, Il18r1, Il1rap, Il1rapl2, Il1rl2, Il22ra2, Insrr, Irak1, Irak2, Irak3, Irak4, Irs3, Itk, Itpr1, Kcnh4, Kcnh5, Kcnj14, Kcnj3, Kcnj5, Kcnj6, Kcnj8, Kcnj9, Kcnk15, Kcnk6, Kcnk7,
Klrb1, Klrh1, Lama4, Lhfpl4, Lilrc2, Lim2, Limd2, Lingo2, Lingo4, Llgl1, Lmbr1, LOC100359656, LOC100361204, LOC102551255, LOC120093062, LOC120093064, LOC120101644, LOC130062809, LOC134480016, Lrp10, Lrp13, Lrp3, Lrrc17, Lrrc3, Lrrc3b,
Lrrc4, Lrrc4b, Lrrc4c, Lrrn1, Lrrn2, Lrrn3, Ltf, Ly75, Mal2, Mansc4, Matk, Met, Mfsd12, Micall1, Mmel1, Mpdz, Mpp2, Mpp4, Mpp7, Mpzl3, Mrgprb13, Mrgprb3, Mrgprb3l, Mrgprb4, Mrgprb5,
Mrgprx2l, Ms4a10, Ms4a12, Ms4a14, Ms4a15, Ms4a18, Ms4a3, Mx1, Mx2, Mycbpap, Myo1a, Myo1d, Myo1e, Myo1f, Myo1h, Myot, Nalf2, Nexn, Nos2, Npr1, Nrp2, Nrxn2, Nrxn3, Odf4, Or4a80,
Or4d5, Or52ac1, Or52m2, Or52n1b, Or52s1, Or52s6, Or52w1, Osbp, Osbpl1a, Oscp1, Pate14, Pate14l1, Patj, Pdzd7, Pik3c2g, Pik3ca, Pik3cb, Pik3cd, Pip4k2c, Pip5kl1, Pld1, Plek, Plppr2, Plppr3, Pls3,
Plscr1l1, Plscr5, Pmel, Prickle1, Prph, Prph2, Prss52, Psgb1, Ptk6, Ptpn5, Rab12, Rab17, Rab20, Rab40b, Rac3, Ralgds, Rapgef1, Rapgef4, Rapgef5, Rapgefl1, Rasgef1b, Rasgef1c, Rasl12, Rdh13, Reps2,
Rerg, Rgl1, Rgs12, Rgs9, Rheb, Rhebl1, Rhobtb1, Rhog, Rnh1, Rom1, Rup2l2, Scube2, Sectm1b, Sema3a, Sema3b, Sema3c, Sema3d, Sema3e, Sema3f, Sema3g, Sema5a, Sema5b, Sgms1, Sh2b1, Sh3bp1,
Shc2, Shc4, Sidt1, Sigirr, Siglece, Siglech, Siglecl1, Sla, Slc10a2, Slc10a3, Slc10a5, Slc10a6, Slc13a1, Slc13a2, Slc22a14, Slc22a22, Slc22a4, Slc26a10, Slc27a3, Slc30a3, Slc4a5, Slc5a10, Slc6a16, Slc6a7, Slc7a14,
Slc7a15, Slc7a7, Slc9a2, Slc9a4, Slc9a8, Slc9c1, Slurp2, Snap29, Snap47, Snx33, Sos1, Spart, Spta1, Sptbn2, Sptbn5, Srms, St14, Stau2, Stx17, Svop, Svopl, Svs1, Syt10, Syt12, Syt15,
Syt17, Syt5, Syt9, Sytl5, Tbc1d2, Tbc1d2b, Tescl, Tf, Thsd7b, Tlr11, Tmem198b, Tmem202, Tmem278, Tmem30c, Tnfrsf19, Tnk1, Trbv16, Tril, Trim23, Tsku, Tspan11, Tspan18, Tspan3, Unc13c, Unc5cl,
Vamp1, Vamp9, Vapb, Wasl, Whrn, Zp3r

Genes annotated directly: is active in, IEA; ISO | located in, IEA; ISO (13):
Cacfd1, Cd79b, Efr3b, Flvcr1, Icoslg, Itgax, Itgb2, Mpl, Nod1, Pear1, Slc12a6, Tigit, Tlr6

Genes annotated directly: located in, ISS; IEA; ISO (257):
Aak1 Abca5 Abcb4 Abcb6 Ackr2 Ackr3 Acsbg1 Acsl5 Ada Adcy10 Adi1 Adtrp Aktip Alkal2 Alox15b Apbb1 Apc Apold1 Appl2 Arrdc1 Arrdc4 Atp4b Atp5f1a Atp6v1c1 Atrn
Bsnd Bst2 C1qbp Cacna1a Cacna1g Cadm3 Caly Capn1 Capn2 Casp1 Catip Ccr2 Cd14 Cd164 Cd1d1 Cd4 Cd40lg Cd74 Cd8a Cd8b Cdk16 Cdk5 Cemip Cib1 Ckb
Clasp2 Clic1 Clic4 Clrn1 Copb1 Coq8b Cpd Cps1 Cptp Crcp Cul3 Cxadr Cxcr4 Cyba Cybrd1 Dab2ip Dagla Dcun1d3 Diaph1 Dnajc5 Dstyk Dvl1 Eef1a1 Epb41l5 Epgn
Errfi1 Esyt1 Exoc7 Fas Fcer1a Fcgr2a Fcgr3a Fgf13 Fgfbp1 Flrt2 Fmr1 Frmd6 Furin Fxyd5 Gab2 Gja8 Gjb2 Gjb4 Glul Gnao1 Gnb2 Gpr50 Grk5 Gsk3b Havcr1
Hcn3 Hfe Htra1 Hyal3 Icam5 Il2rb Ilk Inpp4a Inpp5a Inpp5d Irgm Itgb6 Jag1 Jup Kars1 Kcng3 Kcnmb4 Kcnq1 Kcns1 Kcns2 Kcns3 Kcnu1 Kl Krt1 Laptm4b
Lgr4 Lipe Liph Litaf LOC134481532 Lpl Lrrc15 Lysmd3 Macf1 Madd Maea Magi2 Magt1 Map3k12 Mapre1 Mapt Marchf2 Mark1 Mast1 Mep1b Mfap3l Mill2 Mr1 Mtm1 Mucl3
Mxra8 Necab2 Nedd4 Neu3 Nf1 Nostrin Nrros Numb Ocln Orai3 Otof Pacc1 Park7 Pde2a Pde4b Pdgfc Pdia6 Pdzk1 Pecam1 Pgcka1 Phb1 Phb2 Pja2 Pla2g6 Plcb4
Plce1 Plekho1 Pnpla2 Podxl Ppip5k1 Ppp1r9b Ppp3ca Ppp5c Prkaca Prkacb Prkar1a Prkar1b Prkcd Prkce Prkd1 Prr7 Psd Psen1 Psenen Ptcra Ptov1 Ptp4a1 Rab11a Rack1 Ralbp1
Ramp1 Ramp3 Rell2 Rgs2 Rgs6 Rnf167 Rnf5 Rock1 Rpsa Rtn4 Scamp5 Sele Selenok Selp Sgpp1 Shank1 Slc12a5 Slc12a7 Slc23a1 Slc33a2 Slc39a9 Slc3a1 Slc40a1 Sort1 Sphk1
Sppl2b Srgap2 St8sia2 Sting1 Stk10 Stoml2 Sumo1 Taok3 Tas2r118 Them4 Tmem106a Tmem106b Tmem120a Tmem67 Tmem98 Tnfrsf8 Trarg1 Tsc22d1 Ttc17 Ube2d3 Ubqln1 Usp12 Vhl Vmp1 Vstm5
Vtcn1 Yap1 Yrdc Zdhhc2 Zdhhc4 Zp2 Zp3

Genes annotated directly: is active in, ISO | located in, ISS; IEA; ISO (16):
- Ncr3 (natural cytotoxicity triggering receptor 3)
- Mill1 (MHC I like leukocyte 1)
- Gsdmc (gasdermin C)
- Il6r (interleukin 6 receptor)
- Cacna2d1 (calcium voltage-gated channel auxiliary subunit alpha2delta 1)
- Il6st (interleukin 6 cytokine family signal transducer)
- Cd28 (Cd28 molecule)
- Tmem43 (transmembrane protein 43)
- Epor (erythropoietin receptor)
- Cx3cr1 (C-X3-C motif chemokine receptor 1)
- Tyrobp (transmembrane immune signaling adaptor Tyrobp)
- Orai1 (ORAI calcium release-activated calcium modulator 1)
- Slco2b1 (solute carrier organic anion transporter family, member 2b1)
- B4galt1 (beta-1,4-galactosyltransferase 1)
- Icos (inducible T-cell co-stimulator)
- Lypla1 (lysophospholipase 1)

Genes annotated directly: is active in, IBA | located in, IEA; ISO (407):
Gapt Mcam Aldh3b1 Slc16a11 Lin7c Dock4 Atp4a Meltf Pmp22 Kctd3 Fyb1 Arhgef39 Prss8 Cnksr2 Slc13a5 Mrc1 Fzd6 Dgkh Sytl3 Avpr1b Cnnm4 Lypd3 Fcho1 Rap2c Eqtn
Ildr1 Slc31a2 Rasgrp1 Ptgdr Anks4b Rnf43 Trpv3 Ankrd13d Tbc1d24 Tmem266 Dscaml1 Or5ar1 Tlr9 Npc1 Il10ra Mrap Cdhr2 Epha7 Abcc10 Tnfrsf12a Inpp5k Adgrb2 Ptprr Otop3 Cybb
Ptafr Glra4 Ece1 Slc43a2 Tspan33 Slc9c2 Fzd7 Slc5a2 Cd300ld Tas1r3 Adora2b Spint1 Tmprss11e Btk Sstr3 Tmprss5 Igf1r Plxna2 Sstr2 Slc44a4 Fchsd2 Cd19 Sema4b Apbb1ip Agtrap
Nphs2 Adgrb3 Slc2a9 Myo1g Fcamr Jph3 Slc6a20b Chrnd Ehd4 Dpp4 Lynx1 Tmem131l Cldn14 Ca9 Ano1 Gp6 Gabrg3 Thsd7a Cd163 Slc4a10 Mmp16 Tpbg Slc75a1 Krit1 Scube3
Susd3 Lrrc8b Adgrg3 Tspan2 Gpr15 Slitrk6 Jph1 Mrap2 Syt4 Mas1l Cckar Myo1c Plxnb1 Lpar3 Ano2 Mtnr1b Ptgfr Kcnk16 Rasgrp2 Piezo2 Slc13a3 Ache Cysltr1 Grid2 Kel
Cnrip1 Tbxa2r Lrrk2 Slc48a1 Cdc50b Amer2 Stoml1 Fgfrl1 Elapor1 Crtam Pkd1 Neurl1 Arl4c Ttyh1 Tmem198 Cdh16 Slc39a14 Lmbr1l Kirrel2 Steap1 Gpr84 Cldn6 Pilrb1 Tgfbr3 Xndc1n
Ano6 Olr1 Pxk Ttyh2 Megf10 Rrad Pip4k2b Gpr75 Fgfr3 Irs2 Ptchd1 Slc24a4 Dgkz Aqp10 Gpr85 Trpm6 Best3 Hcls1 Nrn1 Pkp1 Il17rc Rhoq Cerk Tacstd2 Tmprss6
Rhou Atp10d Opn3 Rap1a Neo1 Ano8 Icam4 Sstr1 Tmem204 Calhm3 Slc26a11 Ddr2 Emp3 Phex Slc6a20a Ptk2b Gprc5c Sytl1 Grik3 Grik1 Scube1 Gpr62 Nmur2 Slc39a10 Fgfr2
Kctd7 Edar Ano9 Vamp5 Lrig1 Ifnar2 Hcar1 F2rl3 Cngb3 Dapp1 Avpr1a Mrgprf Ehbp1 Kirrel3 Irs1 Cltb Trpc4 Rit1 Ano5 Clca2 Pirt Hjv Oprd1 Lax1 Chrng
Tlcd2 Atp8b4 Hbegf Ptch2 Gpr174 Rgr Cdhr3 Scara5 Rap2b Cd6 Slc1a7 Arl4d Ehd3 Klrc1 Cldn10 Tspan8 Lat2 Tenm3 Pcdh12 Cd47 Rhoh Sit1 Steap2 Snx4 Cd160
Adcy9 Pag1 Crb1 Nalf1 Lrrn4 Ttyh3 Pkp3 Adra2c Fnbp1 Ank1 Tmem150b Add2 Znrf3 Mmp25 Ifnar1 Plxnd1 Mcoln1 Sema4a Kirrel1 Atp10a Atp12a Trpc2 Stom Cldn4 Opn5
Sema4d Epb41l2 Cldn12 Gpr3 Acvr1c Efnb3 Drd5 Gpr160 Rgmb Ghrhr Gpr34 Cpne2 Rab23 Gabrg1 Olr35 Ephb2 Fzd3 Sptbn1 Tlr1 Cpne3 Or6c6b Gpr27 Tex38 Vangl2 Diras1
Kcnk3 Nos3 Mcoln3 Dock5 Hck Sstr5 Adipor2 Pik3c2b Gpr61 Mfsd6 Apcdd1 Ptk7 Coro1a Pals2 Rhbg Mc5r Cnnm2 Tmem233 Prss41 Arap1 Gprin1 Ms4a8 Rapsn Atp6v0a4 Negr1
Arf4 Sytl2 Rab5b Mpzl1 Prrg2 Diras2 Adgrb1 Lrrc19 Gpnmb Arrdc2 Gprc5d Slc22a15 Prnd Ltb4r2 Chrnb1 Il1rl1 Ptgir Eps15 Fzd8 S1pr3 Cpne6 Lrp12 Ddr1 Or2c1 Il17ra
Raph1 Sipa1l3 Slc4a2 Amer1 Ms4a1 Slc10a1 Epha1 Adipor1 Bmx Fpr2 Mc1r Il18rap Add1 Atp8b2 Stoml3 Glp2r Nf2 Plin4 Sptb Dgkk Slc27a4 Enho Cpne1 Slc26a6 Trpc1
Tm2d1 Cbarp Nmbr Atp2b4 Acvr1b Csf1r Gria3 Fgr Epha2 Frmpd1 Slc26a8 F2rl1 Clta Tenm1 Slc6a19 Stxbp5l Mfsd2a Slc7a3 Nectin4 Calhm1 Cdhr1 Il15ra Tspan14 Cyth4 Chrm4
Lrpap1 Ptgdrl1 Slc6a2 Gpa33 Slc39a2 Ankrd13a Baiap2l1

Genes annotated directly: located in, ISS; ISO (16):
C20h6orf89, Camk2a, Emcn, Grn, Lancl1, Mapk10, Marchf7, Pdpn, Popdc1, Septin5, Sgce, Shank2, Shroom2, Stat3, Tgm1, Tmem97

Genes annotated directly: is active in, IBA | located in, IEA; ISS; ISO (15):
- Tacr2 (tachykinin receptor 2)
- Cdhr5 (cadherin-related family member 5)
- Adcy5 (adenylate cyclase 5)
- Slc6a12 (solute carrier family 6 member 12)
- Tmprss11b (transmembrane serine protease 11B)
- Drd3 (dopamine receptor D3)
- Ephb1 (Eph receptor B1)
- Btla (B and T lymphocyte associated)
- Rhcg (Rh family, C glycoprotein)
- Slc6a18 (solute carrier family 6 member 18)
- Rhag (Rh-associated glycoprotein)
- P2rx5 (purinergic receptor P2X 5)
- Flt1 (Fms related receptor tyrosine kinase 1)
- Tacr3 (tachykinin receptor 3)
- Epha3 (Eph receptor A3)

Genes annotated directly: is active in, IBA; IEA; ISO | located in, ISS; IEA; ISO (9):
Ffar2, Bcam, Drd2, Trpa1, Slc46a1, Casr, Has2, Slc5a6, Alpl

Genes annotated directly: located in, ISS (6):
- Actg1 (actin, gamma 1)
- Actg1l1 (actin, gamma 1 like 1)
- Flcn (folliculin)
- Actb (actin, beta)
- Cacng1 (calcium voltage-gated channel auxiliary subunit gamma 1)
- Fcna (ficolin A)

Genes annotated directly: located in, ISS; IEA (40):
- Abcb1b (ATP-binding cassette, sub-family B member 1B)
- Cacnb1 (calcium voltage-gated channel auxiliary subunit beta 1)
- Cacng6 (calcium voltage-gated channel auxiliary subunit gamma 6)
- Cacng8 (calcium voltage-gated channel auxiliary subunit gamma 8)
- Caln1 (calneuron 1)
- Cd244l1 (CD244 molecule like 1)
- Cyld (CYLD lysine 63 deubiquitinase)
- Dio3 (iodothyronine deiodinase 3)
- Dync2h1 (dynein cytoplasmic 2 heavy chain 1)
- Ereg (epiregulin)
- Grk2 (G protein-coupled receptor kinase 2)
- Hspa8 (heat shock protein family A (Hsp70) member 8)
- Kcnf1 (potassium voltage-gated channel modifier subfamily F member 1)
- Kcng1 (potassium voltage-gated channel modifier subfamily G member 1)
- Kcng2 (potassium voltage-gated channel modifier subfamily G member 2)
- Lpcat1 (lysophosphatidylcholine acyltransferase 1)
- Lpcat2 (lysophosphatidylcholine acyltransferase 2)
- Milr1 (mast cell immunoglobulin-like receptor 1)
- Nckap1 (NCK-associated protein 1)
- Nme1 (NME/NM23 nucleoside diphosphate kinase 1)
- P4hb (prolyl 4-hydroxylase subunit beta)
- Pik3ip1 (phosphoinositide-3-kinase interacting protein 1)
- Pla2g5 (phospholipase A2, group V)
- Ppp3r1 (protein phosphatase 3, regulatory subunit B, alpha)
- Rab4b (RAB4B, member RAS oncogene family)
- Rab9a (RAB9A, member RAS oncogene family)
- Rgs1 (regulator of G-protein signaling 1)
- Rock2 (Rho-associated coiled-coil containing protein kinase 2)
- Shh (sonic hedgehog signaling molecule)
- Slc12a4 (solute carrier family 12 member 4)
- Slc12a9 (solute carrier family 12, member 9)
- Slc17a8 (solute carrier family 17 member 8)
- Slco1a5 (solute carrier organic anion transporter family, member 1A5)
- Slco4a1 (solute carrier organic anion transporter family, member 4a1)
- Snx20 (sorting nexin 20)
- Tmed1 (transmembrane p24 trafficking protein 1)
- Tmem147 (transmembrane protein 147)
- Washc2c (WASH complex subunit 2C)
- Zp1 (zona pellucida glycoprotein 1)
- Zp4 (zona pellucida glycoprotein 4)

Genes annotated directly: is active in, IBA; ISO | located in, IEA (8):
- Gdpd5 (glycerophosphodiester phosphodiesterase domain containing 5)
- Npy1r (neuropeptide Y receptor Y1)
- Or1a1b (olfactory receptor family 1 subfamily A member 1B)
- Ptger2 (prostaglandin E receptor 2)
- Ptger4 (prostaglandin E receptor 4)
- Stx11 (syntaxin 11)
- Tlr3 (toll-like receptor 3)
- Vipr2 (vasoactive intestinal peptide receptor 2)

Genes annotated directly: is active in, ISO | located in, IEA; ISO (40):
- Cd3d (CD3 delta subunit of T-cell receptor complex)
- Gsdme (gasdermin E)
- Tek (TEK receptor tyrosine kinase)
- Nectin3 (nectin cell adhesion molecule 3)
- Has1 (hyaluronan synthase 1)
- Cd3e (CD3 epsilon subunit of T-cell receptor complex)
- Aifm2 (AIF family member 2, ferroptosis suppressor)
- Clec12a (C-type lectin domain family 12, member A)
- Ap2a1 (adaptor related protein complex 2 subunit alpha 1)
- Il4r (interleukin 4 receptor)
- Lat (linker for activation of T cells)
- Efnb2 (ephrin B2)
- Cd69 (Cd69 molecule)
- Lyve1 (lymphatic vessel endothelial hyaluronan receptor 1)
- Gsdmd (gasdermin D)
- Tirap (TIR domain containing adaptor protein)
- Slc7a11 (solute carrier family 7 member 11)
- Trem2 (triggering receptor expressed on myeloid cells 2)
- Tnfrsf1a (TNF receptor superfamily member 1A)
- Lrp6 (LDL receptor related protein 6)
- Nod2 (nucleotide-binding oligomerization domain containing 2)
- Mc2r (melanocortin 2 receptor)
- Cd3g (CD3 gamma subunit of T-cell receptor complex)
- Fcrl5 (Fc receptor-like 5)
- Itgam (integrin subunit alpha M)
- Cd180 (CD180 molecule)
- Cd80 (Cd80 molecule)
- Bmpr2 (bone morphogenetic protein receptor type 2)
- Pdcd1 (programmed cell death 1)
- Il2rg (interleukin 2 receptor subunit gamma)
- Lrp8 (LDL receptor related protein 8)
- Gfra3 (GDNF family receptor alpha 3)
- Reck (reversion-inducing-cysteine-rich protein with kazal motifs)
- Cd86 (CD86 molecule)
- Itch (itchy E3 ubiquitin protein ligase)
- Gpr35 (G protein-coupled receptor 35)
- Nectin2 (nectin cell adhesion molecule 2)
- Xkr8 (XK related 8)
- Egfr (epidermal growth factor receptor)
- Itga5 (integrin subunit alpha 5)

Genes annotated directly: is active in, IBA | located in, ISS; IEA (28):
Taar7b, Agtr1b, Lin7a, Plxnb3, Chrnb3, Taar3, Taar7c, Rhob, Bdkrb1, Ptk2, Taar7h, Vipr1, Gucy2g, Gabra3, Kcnh6, Taar2, Kcnh7, Dusp15, Tspan17, Taar7g, Taar7e, Asic4, Vcam1, Mrgprx1, Akp3,
Gpr18, Taar7a, Taar8c

Genes annotated directly: is active in, IEA; ISO (10):
- Cd79a (CD79a molecule)
- Extl3 (exostosin-like glycosyltransferase 3)
- Il27ra (interleukin 27 receptor subunit alpha)
- Inha (inhibin subunit alpha)
- Inhba (inhibin subunit beta A)
- Large1 (LARGE xylosyl- and glucuronyltransferase 1)
- Pik3c3 (phosphatidylinositol 3-kinase, catalytic subunit type 3)
- Rictor (RPTOR independent companion of MTOR, complex 2)
- Slc2a10 (solute carrier family 2 member 10)
- Slc35f2 (solute carrier family 35, member F2)

Genes annotated directly: is active in, IBA; ISO | located in, ISO (12):
- Abcc2 (ATP binding cassette subfamily C member 2)
- Abcc9 (ATP binding cassette subfamily C member 9)
- Adam17 (ADAM metallopeptidase domain 17)
- Adgrg2 (adhesion G protein-coupled receptor G2)
- Apobr (apolipoprotein B receptor)
- Erbb3 (erb-b2 receptor tyrosine kinase 3)
- Gpr39 (G protein-coupled receptor 39)
- Has3 (hyaluronan synthase 3)
- Havcr2 (hepatitis A virus cellular receptor 2)
- Tmem63b (transmembrane protein 63B)
- Tnfrsf1b (TNF receptor superfamily member 1B)
- Unc93a (unc-93 homolog A)

Genes annotated directly: is active in, IBA; ISO | located in, ISS; IEA; ISO (34):
Ace, Ace2, Acvr2b, Adam10, Adgrg1, Adgrl3, Adra2a, Adrb2, Antxr1, Arf6, Bace1, Cckbr, Cd320, Cd53, Cd59b, Cyth2, Gcgr, Gpr4, Insr, Kiss1r, Ldlr, Mapkap1, Mchr1, Mmp14, Pi4ka,
Pip5k1a, Ret, Rgs7, Slc1a5, Slc26a1, Slc4a4, Taar5, Tlr4, Trpv4

Genes annotated directly: is active in, IEA; ISO | located in, IEA (7):
Ap2b1, Itga2b, Itgal, Josd1, Ripk2, Slc12a2, Smurf1

Genes annotated directly: is active in, IBA; IEA; ISO | located in, IEA; ISO (13):
Atp1a2, Cbl, Ephb4, Grm3, Icam2, Ltk, Myd88, Nectin1, Plxnb2, Rras2, Siglec1, Slc29a1, Vasp

Genes annotated directly: is active in, IBA; IEA; ISO | located in, IEA (8):
- Gpr19 (G protein-coupled receptor 19)
- Gpr25 (G protein-coupled receptor 25)
- Adgrg5 (adhesion G protein-coupled receptor G5)
- Adrb3 (adrenoceptor beta 3)
- Adcyap1r1 (ADCYAP receptor type I)
- Or4m1 (olfactory receptor family 4 subfamily M member 1)
- Cnr2 (cannabinoid receptor 2)
- Gipr (gastric inhibitory polypeptide receptor)

Genes annotated directly: is active in, IBA; ISO | located in, IEA; ISO (26):
Gpr146, Adgrd1, Slc22a13, Kcnj11, Adgrf1, Lck, Ifngr1, Stxbp3, Baiap2, Plek2, Adgrg6, Gdpd2, Zap70, Gpr55, Cd70, Alk, Slc19a2, Gpr65, Slc29a2, Ednra, Lyn, Mfsd2b, Crhr2, Tlr2, Stxbp2,
Adora1

Genes annotated directly: is active in, ISS; ISO | located in, ISS; IEA; ISO (5):
- Aldh7a1 (aldehyde dehydrogenase 7 family, member A1)
- Flvcr2 (FLVCR choline and putative heme transporter 2)
- Gpr158 (G protein-coupled receptor 158)
- Sorl1 (sortilin related receptor 1)
- Xk (X-linked Kx blood group antigen, Kell and VPS13A binding protein)

Genes annotated directly: is active in, IBA; ISO (4):
- Asap1 (ArfGAP with SH3 domain, ankyrin repeat and PH domain 1)
- Cblb (Cbl proto-oncogene B)
- Cr2 (complement C3d receptor 2)
- Sectm1a (secreted and transmembrane 1A)

Genes annotated directly: is active in, ISO | located in, IEA (16):
Cd27, Gpr68, Gdpd4, Ccr3, Plxna1, Slc1a4, Or1a1, Ncr3lg1, Tlr5, Or5an1, Pdcd1lg2, Thbd, Slc19a3, Xkr5, Slc45a4, Gfra2

Genes annotated directly: is active in, IBA; IEA; ISO | located in, ISO (4):
Folr1, Msr1, Slc26a9, Ifngr2

Genes annotated directly: is active in, IBA | located in, TAS; ISS; IEA; ISO (11):
- Grm1 (glutamate metabotropic receptor 1)
- Lrp4 (LDL receptor related protein 4)
- Fyn (FYN proto-oncogene, Src family tyrosine kinase)
- Atp2b1 (ATPase plasma membrane Ca2+ transporting 1)
- Rit2 (Ras-like without CAAX 2)
- Grin3b (glutamate ionotropic receptor NMDA type subunit 3B)
- Kras (KRAS proto-oncogene, GTPase)
- Lhfpl5 (LHFPL tetraspan subfamily member 5)
- Atp2b2 (ATPase plasma membrane Ca2+ transporting 2)
- Dnm1 (dynamin 1)
- Smo (smoothened, frizzled class receptor)

Genes annotated directly: colocalizes with, IEA | located in, ISO (6):
Actn2 Kif14 Nedd4l Rasal1 Sdr16c5 Uchl1

Genes annotated directly: is active in, IBA | located in, TAS; IEA; ISO (8):
- Grm4 (glutamate metabotropic receptor 4)
- Lin7b (lin-7 cell polarity scaffold B)
- Nras (NRAS proto-oncogene, GTPase)
- Nrcam (neuronal cell adhesion molecule)
- Slc26a5 (solute carrier family 26 member 5)
- Tmc1 (transmembrane channel-like 1)
- Unc5b (unc-5 netrin receptor B)
- Yes1 (YES proto-oncogene 1, Src family tyrosine kinase)

Genes annotated directly: located in, TAS (10):
- Prlr (prolactin receptor)
- Ncan (neurocan)
- Slc39a4l
- Kcnmb1 (potassium calcium-activated channel subfamily M regulatory beta subunit 1)
- Gnat3 (G protein subunit alpha transducin 3)
- Lgals3 (galectin 3)
- Ddost (dolichyl-diphosphooligosaccharide--protein glycosyltransferase non-catalytic subunit)
- AC133403.1
- Sh3gl2 (SH3 domain containing GRB2 like 2, endophilin A1)
- Sdc4 (syndecan 4)

Genes annotated directly: is active in, ISO | located in, ISO (11):
- Abcc5 (ATP binding cassette subfamily C member 5)
- Pvr (PVR cell adhesion molecule)
- Il9r (interleukin 9 receptor)
- Timd4 (T-cell immunoglobulin and mucin domain containing 4)
- Clec7a (C-type lectin domain containing 7A)
- Mep1a (meprin A subunit alpha)
- Prkcb (protein kinase C, beta)
- Clmb (calcimembrin)
- Abca2 (ATP binding cassette subfamily A member 2)
- Cd209d (CD209d molecule)
- Syn2 (synapsin II)

Genes annotated directly: is active in, IBA | located in, ISS; ISO (12):
Vamp3, Duox1, Prss12, Phlda3, Kcnn2, Sytl4, Ezr, Rho, Duox2, Dcbld2, Slc11a2, Aqp11

Genes annotated directly: located in, TAS; IEA; ISO (4):
Dag1, Ncam1, Itgav, Pdpk1

Genes annotated directly: is active in, ISS; IBA; ISO | located in, ISS; IEA (6):
- Mrgpre (MAS related GPR family member E)
- Taar9 (trace amine-associated receptor 9)
- Taar6 (trace amine-associated receptor 6)
- Htr6 (5-hydroxytryptamine receptor 6)
- Xkr7 (XK related 7)
- Mrgprd (MAS related GPR family member D)

Genes annotated directly: located in, IEA; ISS; ISO (4):
- Scn9a (sodium voltage-gated channel alpha subunit 9)
- Ncmap (noncompact myelin associated protein)
- Cdh1 (cadherin 1)
- Dsg4 (desmoglein 4)

Genes annotated directly: is active in, IBA | located in, TAS (7):
- Cnga4 (cyclic nucleotide gated channel subunit alpha 4)
- Rasgrf1 (RAS protein-specific guanine nucleotide-releasing factor 1)
- Cngb1 (cyclic nucleotide gated channel subunit beta 1)
- Dnm3 (dynamin 3)
- Shc3 (SHC adaptor protein 3)
- Dcc (DCC netrin 1 receptor)
- Tspan7 (tetraspanin 7)

Genes annotated directly: is active in, ISO | located in, TAS; ISS; IEA; ISO (4):
- Ap2a2 (adaptor related protein complex 2 subunit alpha 2)
- Ghr (growth hormone receptor)
- Itgb1 (integrin subunit beta 1)
- Itgb3 (integrin subunit beta 3)

Genes annotated directly: located in, TAS; ISS; IEA; ISO (4):
Gnal Kcnma1 Notch2 Scn3b

Genes annotated directly: is active in, IBA; ISO | located in, ISS; IEA (7):
- Icam1 (intercellular adhesion molecule 1)
- Taar1 (trace-amine-associated receptor 1)
- Ninj2 (ninjurin 2)
- Taar8a (trace amine associated receptor 8A)
- Taar8b (trace amine-associated receptor 8B)
- C3ar1 (complement C3a receptor 1)
- Htr3a (5-hydroxytryptamine receptor 3A)

Shown not to apply (14):
- Reep1 (receptor accessory protein 1): located in, ISO
- Aqp1 : located in, ISO
- Tmem192 (transmembrane protein 192): located in, ISO
- Dnm1l : located in, IDA PMID:9472031
- Lancl1 : located in, ISS; ISO
- Zdhhc15 (zDHHC palmitoyltransferase 15): located in, IDA PMID:31189538
- Aqp5 : located in, ISO
- Sparc (secreted protein acidic and cysteine rich): located in, ISO
- Reep6 (receptor accessory protein 6): located in, ISO
- Gper1 : located in, ISO
- Slc2a13 : located in, IDA PMID:14749729; IMP PMID:19607714
- Reep2 : located in, ISO
- Aqp11 : located in, ISO
- Slc22a5 : located in, ISO

Complexes and other annotated entities (13):
- Amiloride-sensitive sodium channel complex, alpha-beta-gamma: located in, NAS PMID:24419567
- Amyloid-beta protein 40 complex: located in, NAS PMID:18568035
- Amyloid-beta protein 40 oligomeric complex: located in, NAS PMID:18568035
- Amyloid-beta protein 40/42 complex: located in, NAS PMID:18568035
- Amyloid-beta protein 40/42 oligomeric complex: located in, NAS PMID:18568035
- Amyloid-beta protein 42 complex: located in, NAS PMID:18568035
- Amyloid-beta protein 42 oligomeric complex: located in, NAS PMID:18568035
- NLGN1(-SSA-SSB) - NRXN1-beta(-SS4) complex: located in, NAS PMID:18084303
- NMDA receptor complex, GluN1-GluN2A: located in, IDA PMID:24462099
- NMDA receptor complex, GluN1-GluN2A-GluN2B: located in, ISS
- NMDA receptor complex, GluN1-GluN2B: located in, IDA PMID:24876489
- NMDA receptor complex, GluN1-GluN2C: located in, NAS PMID:18184566
- Prolow-density lipoprotein receptor-related protein 1 complex: located in, NAS PMID:26005850

Identifier: GO:0005886
Synonyms: cell membrane; cellular membrane; cytoplasmic membrane; plasmalemma
Parent terms: is a membrane; part of cell periphery
Child terms with annotated genes: cornified envelope (53); immunological synapse (52); phagocytic cup (31); external side of plasma membrane (425); cytoplasmic side of plasma membrane (178); lateral plasma membrane (88); extrinsic component of plasma membrane (122); leading edge membrane (197); cell trailing edge membrane (2); growth cone membrane (9); sarcolemma (187); cell body membrane (40); tetraspanin-enriched microdomain (10); sperm plasma membrane (19); plasma membrane region (1543); plasma membrane protein complex (615); apical plasma membrane urothelial plaque (4)
